microRNA set: NONHSAG008539
Species: Homo sapiens
Database: miEAA, NPInter precursor

microRNAs (1):
hsa-mir-98
